purine deoxyribonucleoside triphosphate catabolic process
Saccharomyces cerevisiae S288C, Gene Ontology annotations

The chemical reactions and pathways resulting in the breakdown of purine deoxyribonucleoside triphosphate, a compound consisting of a purine base linked to a deoxyribose sugar esterified with triphosphate on the sugar.

Identifier: GO:0009217
Synonyms: purine deoxyribonucleoside triphosphate breakdown; purine deoxyribonucleoside triphosphate catabolism; purine deoxyribonucleoside triphosphate degradation
Parent terms: is a purine nucleoside triphosphate catabolic process; is a purine deoxyribonucleoside triphosphate metabolic process
Child terms with annotated genes: dITP catabolic process (1)
Aspect: biological process
Evidence codes: IDA direct assay; IMP mutant phenotype

Genes annotated directly (1):
- HAM1 (nucleoside triphosphate pyrophosphohydrolase HAM1): involved in, IDA PMID:17090528; IDA PMID:17899088; IMP PMID:22308425; IDA PMID:22531138

Further genes annotated to more specific terms (1):
DUT1
